ZNF687 human tf ARCHS4 coexpression
Homo sapiens, Enrichr library ARCHS4 TFs Coexp

Set type: genes whose expression correlates most with the named gene across public RNA-seq samples
Resource: http://amp.pharm.mssm.edu/archs4

Genes (299):
SSH3, ZNF592, CCDC85C, CTDSP1, NELFB, SUPT6H, STK11, AKAP8L, ZBTB22, TNRC18, TAS2R3, RAB35, BTBD2, ZNF282, GNAI2, ARRB2, TRIM25, CNOT3, MTA1, SENP3, HDAC10, CIC, OGFR, CSK, TKT,
BAZ2A, REXO1, WIZ, HNRNPL, AKT1, PIEZO1, TRAF7, CCAR2, RECQL4, ULK1, MIDN, AKT1S1, CIZ1, ZNF710, GAK, LRCH4, LSP1, MOGS, MAML1, PRKCSH, ZDHHC18, MED12, TYK2, PTBP1, TAF1C,
FAM53B, WDTC1, SETD1A, USP19, ATXN1L, CARM1, ATP2A3, GATAD2A, CAPN15, RUNX3, ATP13A1, POLG, UBALD2, TCF3, AKT2, PKD1P1, FBXL19, TRIM11, SREBF1, CCDC71, NACC1, SACK1H, MAP3K11, MCL1, VASP,
GRK6, BAG6, SMG5, RGL2, PPAN-P2RY11, PPP1R9B, KDM4B, UBALD1, PYGO2, ARHGAP45, CENPB, DOT1L, PIK3CD, MAZ, SBF1, GMIP, GRK2, RBM14, MEPCE, TRAPPC14, N4BP3, TEPSIN, ATG2A, CHERP, FZR1,
DGKZ, HCFC1, PRRC2A, UBTF, BCL9L, INTS1, GLYR1, TRRAP, CLASRP, SZRD1, ZNF646, ILF3, TBC1D9B, PBX2, ZNF217, MTA2, GCN1, PKN1, GTPBP6, SH3GLB2, SF3A1, GRINA, IRF2BP1, RARA, ZNF865,
ZNF598, ATXN7L3, EFHD2, CMTR1, TATDN2, JADE2, RHOT2, PRMT2IP, SETD1B, ZNF777, EIF3B, CYBC1, SNRNP70, ZBTB12, CABIN1, RNF40, FUS, MYO1G, ZC3H7B, USF2, LIMD2, DAZAP1, MYO9B, EEF1D, H1-10,
EPN1, SBNO2, RAB43, INTS11, SH3BP1, MARK2, WASH5P, ACIN1, EDC4, PRKCD, RABL6, SMARCD2, MBD6, DENND4B, TRABD, AP5B1, GTPBP1, POM121C, KDM5C, HELZ2, GTF3C1, ANAPC2, PPP6R1, SCRIB, TMEM250,
FBRSL1, DIDO1, KLF16, KHSRP, SEC16A, NCOR2, ARHGEF2, SRRM2, SRCAP, DUS1L, LEMD2, IMPDH1, KDM6B, NOP9, RXRA, RAVER1, ARAP1, ARHGDIA, MCM3AP, REPIN1, RELT, ZBTB7B, INPPL1, CICP14, FMNL1,
STRN4, TRIM28, MED25, NEURL4, GIGYF1, RNF44, LDB1, PFKL, MBOAT7, GSK3A, SART1, ADAR, SUN2, CLCN7, MRTFA, CORO1B, TRAF4, CRTC2, DNM2, APH1A, EPHB4, TMEM259, EIF4G1, U2AF2, EEF2,
DHX34, LRP10, MYBBP1A, SCAF1, ZNF768, KDM2A, SMCR8, CTDP1, UPF1, KHNYN, SYMPK, NDOR1, KMT2D, PACS1, GNB2, FGD3, ERF, DCAF15, NADK, SCAP, CPSF7, GMEB2, PITPNM1, MKNK2, ZNF316,
TELO2, TMC6, NOP53, TRAPPC10, PIM3, SPINDOC, HNRNPUL1, CPSF1, CLUH, ATXN2L, WDR81, KMT2B, SEPTIN9, SLC12A9, NUP210, ZNF512B, CSNK1D, PREX1, RAI1, HDGF, SH3BP5L, SRRT, CCDC97, POM121, TAOK2,
HTT, CSNK1G2, SF1, PTPN6, EML3, MAPKAPK2, PSD4, TLE3, NUMA1, SHKBP1, PRPF19, XAB2, DDX54, XPO6, RPS2P5, TMEM102, AXIN1, PRR12, CBX4, BRD2, NBEAL2, INO80E, FBRS, UNC13D
